Organism: Homo sapiens
Source: Enrichr library Rare Diseases AutoRIF Gene Lists
Set type: genes associated with a disease
Resource: https://amp.pharm.mssm.edu/geneshot/

Genes (172):
PAX8, LEPR, SERPINE1, CGA, IGSF1, TAB2, DBP, DIO3, PYY, MOGAT1, GATA2, CYP1A1, ABCB4, NCOA2, OPN1MW, FGF19, THRA, MARCO, TSC22D3, SLC26A5, MMUT, FH, CHDH, RORC, GNAS,
MSC, BCR, PRKAR1A, MYL4, RHEB, DUOX1, POLE, GNRHR, GRIP1, ZNF764, PAPPA, CTNS, APCS, AGA, ERG, SLC16A10, TSHR, MED13, IGF1, DIO1, PIP, TEF, PTH, CIDEC, CCK,
CBS, MBP, PREB, TYR, TSC1, AMH, BOLL, IGFBP3, FGF21, TTF2, PROP1, LDLR, GPD2, UCP3, TRH, ARC, CA1, SHBG, INS, FGFR1, DIO2, NES, ACE, MTOR, ME1,
MOK, TSC2, AHR, FSHB, ATM, FGF23, GHRH, CYP19A1, F3, DUOX2, ALMS1, ADRB2, SRC, KLF9, NCOR2, CA2, KY, TPO, SREBF1, KDR, TG, HESX1, GPX3, UCP1, IDS,
NCOA1, MAG, CRH, SECISBP2, APOB, PTEN, TLE5, PDE4D, TRAC, ICAM1, TTPA, CAD, SRI, NCOA3, BRAF, STAR, FOXE1, CORT, TTR, MTR, STC1, SOST, KIT, REN, GPD1,
TNF, LHX3, KCNQ4, CASP3, PGC, BAD, OPN1LW, POMC, SLC2A1, TRHR, SLC52A2, GCG, NR2C2, LARS1, NPY, NCOR1, SUMO1, IRS1, TSHB, POU1F1, PPARGC1A, HBA1, SLCO1C1, CYP7A1, RET,
CIDEA, ESRRG, THRB, ERBB2, THRSP, STX16, SLC16A2, CD36, ABI2, PRL, NR1H3, MOS, TTF1, HS6ST2, RCAN2, SOD1, SLC26A4, CLC, TUB, F2, CRP, ENHO

Gene list: Generalized resistance to thyroid hormone
